Organism: Gallus gallus
Source: Gene Ontology annotations
Aspect: biological process
Evidence codes: IBA biological aspect of ancestor; IEA electronic annotation

Genes annotated directly (2):
- TERF2 (telomeric repeat binding factor 2): involved in, IBA
- TERF1 (telomeric repeat binding factor 1): involved in, IBA; IEA

GO term: negative regulation of telomeric D-loop disassembly
Any process that stops, prevents or reduces the frequency, rate or extent of telomeric D-loop disassembly.
Identifier: GO:1905839
Synonyms: down regulation of telomeric D-loop disassembly; down-regulation of telomeric D-loop disassembly; downregulation of telomeric D-loop disassembly
Parent terms: is a negative regulation of telomeric loop disassembly; is a regulation of telomeric D-loop disassembly
Regulates: negatively regulates telomeric D-loop disassembly
